Organism: Rattus norvegicus
Source: miEAA, GO Annotations indirect mature

microRNAs (7):
rno-miR-144-3p, rno-miR-181c-5p, rno-miR-190a-5p, rno-miR-199a-5p, rno-miR-27a-3p, rno-miR-27b-3p, rno-miR-344b-1-3p

microRNA set: positive regulation of nitric-oxide synthase biosynthetic process (GO:0051770)
